HP_LACTOSE_INTOLERANCE
Homo sapiens, MSigDB 2026.2.Hs, Human Phenotype Ontology

Lactose intolerance. An inability to digest lactose. [https://orcid.org/0000-0002-0736-9199]

Exact source: HP:0004789

Members (6):
- FLNA (filamin A)
- LCT (lactase)
- MCM6 (minichromosome maintenance complex component 6)
- MTOR (mechanistic target of rapamycin kinase)
- PGM3 (phosphoglucomutase 3)
- SATB1 (SATB homeobox 1)
